KAT2A
Homo sapiens, miEAA, miRTarBase mature

microRNAs (8):
- hsa-miR-1-3p
- hsa-miR-183-5p
- hsa-miR-615-3p
- hsa-miR-124-3p
- hsa-miR-331-3p
- hsa-miR-17-5p
- hsa-miR-92a-3p
- hsa-miR-19b-3p
